Organism: Homo sapiens
Source: Harmonizome dataset DisGeNET Gene-Disease Associations
Set type: disease
Association: gene-disease associations curated from genetic association studies
Measurement: genetic association by data aggregation from genome-wide association and other genetic association studies

Genes (8):
MSR1 PTPN1 MGMT AGO2 BRAF IDH2 IDH1 ZEB1

Gene set: Diffuse Glioma
Link: https://www.disgenet.org/browser/0/1/0/C4289690
